Organism: Danio rerio
Source: Gene Ontology annotations
Aspect: biological process
Evidence codes: IEA electronic annotation

Genes annotated directly (2):
- nnt (nicotinamide nucleotide transhydrogenase): involved in, IEA
- nnt2 (nicotinamide nucleotide transhydrogenase 2): involved in, IEA

Further genes annotated to more specific terms (128):
- adpgk2 (ADP-dependent glucokinase 2)
- agla (amylo-alpha-1,6-glucosidase and 4-alpha-glucanotransferase a)
- aglb (amylo-alpha-1,6-glucosidase and 4-alpha-glucanotransferase b)
- aifm2 (AIF family member 2, ferroptosis suppressor)
- aldob (aldolase, fructose-bisphosphate B)
- aldoca (aldolase, fructose-bisphosphate C, a)
- aldocb (aldolase, fructose-bisphosphate C, b)
- atg3 (autophagy related 3)
- atp5f1e (ATP synthase F1 subunit epsilon)
- atp5mf (ATP synthase membrane subunit f)
- becn1 (beclin 1, autophagy related)
- cln5 (CLN5 lysosomal BMP synthase)
- coq10a (coenzyme Q10A)
- coq10b (coenzyme Q10B)
- cox4i1l (cytochrome c oxidase subunit 4I1, like)
- cox5ab (cytochrome c oxidase subunit 5Ab)
- cox5bb (cytochrome c oxidase subunit 5Bb)
- cox6c (cytochrome c oxidase subunit 6C)
- cox7a1 (cytochrome c oxidase subunit 7A1)
- cox7a2b (cytochrome c oxidase subunit 7A2b)
- cox7a2l (cytochrome c oxidase subunit 7A2 like)
- cox8a (cytochrome c oxidase subunit 8A)
- cox8b (cytochrome c oxidase subunit 8B)
- cs (citrate synthase)
- cycsb (cytochrome c, somatic b)
- eno1a (enolase 1a, (alpha))
- eno4 (enolase 4)
- epm2a (EPM2A glucan phosphatase, laforin)
- fdx1 (ferredoxin 1)
- fdx1b (ferredoxin 1b)
- fdx2 (ferredoxin 2)
- fh (fumarate hydratase)
- g6pd (glucose-6-phosphate dehydrogenase)
- gaa (alpha glucosidase)
- gapdh (glyceraldehyde-3-phosphate dehydrogenase)
- gba1 (glucosylceramidase beta 1)
- gbe1a (1,4-alpha-glucan branching enzyme 1a)
- gbe1b (1,4-alpha-glucan branching enzyme 1b)
- gck (glucokinase (hexokinase 4))
- gpia (glucose-6-phosphate isomerase a)
- gpib (glucose-6-phosphate isomerase b)
- gyg2 (glycogenin 2)
- gys2 (glycogen synthase 2)
- h6pd (hexose-6-phosphate dehydrogenase/glucose 1-dehydrogenase)
- hkdc1 (hexokinase domain containing 1)
- idh3g (isocitrate dehydrogenase (NAD(+)) 3 non-catalytic subunit gamma)
- insra (insulin receptor a)
- ldha (lactate dehydrogenase A4)
- ldhba (lactate dehydrogenase Ba)
- ldhbb (lactate dehydrogenase Bb)
- mc4r (melanocortin 4 receptor)
- mdh1aa (malate dehydrogenase 1Aa, NAD (soluble))
- mdh1b (malate dehydrogenase 1B, NAD (soluble))
- mrap2a (melanocortin 2 receptor accessory protein 2a)
- mrap2b (melanocortin 2 receptor accessory protein 2b)
- mrpl24 (mitochondrial ribosomal protein L24)
- mt-co1 (cytochrome c oxidase I, mitochondrial)
- mt-co3 (cytochrome c oxidase III, mitochondrial)
- mt-nd1 (NADH dehydrogenase 1, mitochondrial)
- mt-nd2 (NADH dehydrogenase 2, mitochondrial)
- mt-nd3 (NADH dehydrogenase 3, mitochondrial)
- mt-nd4 (NADH dehydrogenase 4, mitochondrial)
- mt-nd5 (NADH dehydrogenase 5, mitochondrial)
- mtfr1 (mitochondrial fission regulator 1)
- mtfr2 (mitochondrial fission regulator 2)
- ndufs2 (NADH:ubiquinone oxidoreductase core subunit S2)
- ndufs4 (NADH:ubiquinone oxidoreductase subunit S4)
- ndufs7 (NADH:ubiquinone oxidoreductase core subunit S7)
- ndufs8b (NADH:ubiquinone oxidoreductase core subunit S8b)
- ndufv3 (NADH:ubiquinone oxidoreductase subunit V3)
- ogdhb (oxoglutarate dehydrogenase b)
- ogdhl (oxoglutarate dehydrogenase L)
- pdha1a (pyruvate dehydrogenase E1 subunit alpha 1a)
- pdha1b (pyruvate dehydrogenase E1 subunit alpha 1b)
- pdhx (pyruvate dehydrogenase complex component X)
- pfkla (phosphofructokinase, liver a)
- pfklb (phosphofructokinase, liver b)
- pfkmb (phosphofructokinase, muscle b)
- pfkpa (phosphofructokinase, platelet a)
- pfkpb (phosphofructokinase, platelet b)
- pgam1b (phosphoglycerate mutase 1b)
- pgd (phosphogluconate dehydrogenase)
- pgls (6-phosphogluconolactonase)
- phka1b (phosphorylase kinase, alpha 1b (muscle))
- phka2 (phosphorylase kinase, alpha 2 (liver))
- phkb (phosphorylase kinase, beta)
- phkg1b (phosphorylase kinase, gamma 1b (muscle))
- pkma (pyruvate kinase M1/2a)
- pkmb (pyruvate kinase M1/2b)
- pm20d1.1 (peptidase M20 domain containing 1, tandem duplicate 1)
- pm20d1.2 (peptidase M20 domain containing 1, tandem duplicate 2)
- ppargc1a (peroxisome proliferator-activated receptor gamma, coactivator 1 alpha)
- ppp1r3ca (protein phosphatase 1, regulatory subunit 3Ca)
- ppp1r3cb (protein phosphatase 1, regulatory subunit 3Cb)
- pygb (phosphorylase, glycogen; brain)
- pygl (phosphorylase, glycogen, liver)
- pygmb (phosphorylase, glycogen, muscle b)
- reep1 (receptor accessory protein 1)
- sdha (succinate dehydrogenase complex, subunit A, flavoprotein (Fp))
- sdhaf2 (succinate dehydrogenase complex assembly factor 2)
- sdhb (succinate dehydrogenase complex, subunit B, iron sulfur (Ip))
- sdhc (succinate dehydrogenase complex, subunit C, integral membrane protein)
- sdhda (succinate dehydrogenase complex, subunit D, integral membrane protein a)
- sdhdb (succinate dehydrogenase complex, subunit D, integral membrane protein b)
- sfxn4 (sideroflexin 4)
- shpk (sedoheptulokinase)
- si:ch211-226l4.6 (si:ch211-226l4.6)
- si:ch73-141c7.1 (si:ch73-141c7.1)
- si:dkey-21c1.4 (si:dkey-21c1.4)
- si:dkey-85n7.8 (si:dkey-85n7.8)
- smpd1 (sphingomyelin phosphodiesterase 1)
- stbd1 (starch binding domain 1)
- suclg2 (succinate-CoA ligase GDP-forming subunit beta)
- tcap (titin-cap (telethonin))
- tkta (transketolase a)
- tpi1a (triosephosphate isomerase 1a)
- tpi1b (triosephosphate isomerase 1b)
- ugp2a (UDP-glucose pyrophosphorylase 2a)
- ugp2b (UDP-glucose pyrophosphorylase 2b)
- uqcc3 (ubiquinol-cytochrome c reductase complex assembly factor 3)
- uqcr10 (ubiquinol-cytochrome c reductase, complex III subunit X)
- uqcr11 (ubiquinol-cytochrome c reductase, complex III subunit XI)
- uqcrq (ubiquinol-cytochrome c reductase, complex III subunit VII)
- wdr45 (WD repeat domain 45)
- wdr45b (WD repeat domain 45B)
- wdr93 (WD repeat domain 93)
- wfs1b (Wolfram syndrome 1b (wolframin))
- wipi2 (WD repeat domain, phosphoinositide interacting 2)

GO term: generation of precursor metabolites and energy
The chemical reactions and pathways resulting in the formation of precursor metabolites, substances from which energy is derived, and any process involved in the liberation of energy from these substances.
Identifier: GO:0006091
Parent terms: is a metabolic process
Child terms with annotated genes: glycolytic process (23); NADPH regeneration (6); pentose-phosphate shunt, non-oxidative branch (1); energy derivation by oxidation of organic compounds (118); electron transport chain (43)
